Organism: Homo sapiens
Source: Harmonizome dataset GO Biological Process Annotations 2015
Set type: biological process

Genes (22):
- CTNNB1 (catenin beta 1)
- WNT11 (Wnt family member 11)
- NOG (noggin)
- GREM1 (gremlin 1, DAN family BMP antagonist)
- ADAMTS7 (ADAM metallopeptidase with thrombospondin type 1 motif 7)
- SOX9 (SRY-box transcription factor 9)
- LTBP3 (latent transforming growth factor beta binding protein 3)
- RARB (retinoic acid receptor beta)
- GLI2 (GLI family zinc finger 2)
- PTHLH (parathyroid hormone like hormone)
- FRZB (frizzled related protein)
- RARG (retinoic acid receptor gamma)
- BMP4 (bone morphogenetic protein 4)
- WNT9A (Wnt family member 9A)
- SNAI2 (snail family transcriptional repressor 2)
- ADAMTS12 (ADAM metallopeptidase with thrombospondin type 1 motif 12)
- LEP (leptin)
- EFEMP1 (EGF-like fibulin extracellular matrix protein 1)
- NKX3-2 (NK3 homeobox 2)
- TGFB2 (transforming growth factor beta 2)
- RARA (retinoic acid receptor alpha)
- TGFBR1 (transforming growth factor beta receptor 1)

Set: negative regulation of cartilage development
Any process that decreases the rate, frequency, or extent of cartilage development, the process whose specific outcome is the progression of the cartilage over time, from its formation to the mature structure. Cartilage is a connective tissue dominated by extracellular matrix containing collagen type II and large amounts of proteoglycan, particularly chondroitin sulfate. (Gene Ontology, GO_0061037)
Link: http://amigo.geneontology.org/amigo/term/GO:0061037
